microRNA family: miR-744-5p (seed GCGGGGC)
Species: Homo sapiens
Database: TargetScanHuman 8.0
Description: Members: hsa-miR-744-5p UGCGGGGCUAGGGCUAACAGCA
Method: default predictions from seed matches in 3' UTRs; a lower score predicts stronger repression

Cumulative weighted context++ score -0.4 or lower (25):
- AC026202.1
- AP5S1 (adaptor related protein complex 5 subunit sigma 1)
- BIN1 (bridging integrator 1)
- CYP4F22 (cytochrome P450 family 4 subfamily F member 22)
- EGR3 (early growth response 3)
- ENSG00000270466
- GRIN2D (glutamate ionotropic receptor NMDA type subunit 2D)
- HECTD3 (HECT domain E3 ubiquitin protein ligase 3)
- KCNAB3 (potassium voltage-gated channel subfamily A regulatory beta subunit 3)
- LRP3 (LDL receptor related protein 3)
- NFIX (nuclear factor I X)
- NRGN (neurogranin)
- PAX2 (paired box 2)
- PPP5C (protein phosphatase 5 catalytic subunit)
- PSENEN (presenilin enhancer, gamma-secretase subunit)
- SCRT1 (scratch family transcriptional repressor 1)
- SH3BGRL3 (SH3 domain binding glutamate rich protein like 3)
- SOX12 (SRY-box transcription factor 12)
- SPTBN4 (spectrin beta, non-erythrocytic 4)
- ST20-AS1 (ST20 antisense RNA 1)
- SUV39H1 (SUV39H1 histone lysine methyltransferase)
- TGFB1 (transforming growth factor beta 1)
- TMEM253 (transmembrane protein 253)
- VPS37D (VPS37D subunit of ESCRT-I)
- ZNF385A (zinc finger protein 385A)

Score from -0.4 to -0.2 (13):
DKFZP434E1119 SLC5A10 PHLDB3 TLCD3B FADS3 SZT2 HPSE2 CYTH2 NPAS4 JUNB SEC14L2 CSMD2 UBE2L3

Score weaker than -0.2, or not scored (10):
PCDHB16 PCYT2 PHB2 FDX2 DBNL UNC13A CD248 HIF1A PLEKHG5 CISD3
